Organism: Homo sapiens
Source: ChEA3, Enrichr query co-occurrence library
Content: the 300 genes that most often appear with the factor in gene lists submitted for enrichment analysis

Co-occurring genes (298):
HHAT, EGR1, DDR2, NCOA3, TRAF3, PXDN, MELTF, HOOK2, SRGAP1, ITM2C, CTDSP2, PDPK1, SRCAP, KLF7, DPYSL2, GNPDA1, LRIG1, PIGU, ORAI2, MLXIP, PLEKHG2, PKN1, YPEL2, ID3, ZFHX3,
SMAD3, TNRC6B, FRMD4A, ZBTB4, DNPEP, PCDH9, AHNAK, ZNF704, CYP21A2, NIBAN1, MXD1, POPDC1, CBFA2T2, KDM4B, ZEB2, BTG2, LCOR, TNS1, NFIX, PRNP, PCDHB16, C1D, CELSR1, MTCL2, LDLR,
ABCA1, ANTXR2, DDIT4, MKNK2, SERPINB8, KIF1B, TTC28, POLR1G, MCC, TANC2, CREB3L2, CREB5, FGFR1, SLC26A2, H6PD, EFNB2, CRISPLD2, SLC43A2, MICALL1, INF2, SCD5, ZNF445, JUN, SEMA5A, NFIB,
FOXK1, TPP1, ZMIZ1, MAP4K4, BHLHE40, MAVS, DAB2IP, NEURL1, FANCA, IQCE, RHOU, ST3GAL1, FMNL3, EFNA2, TRAM2, ZMAT3, MSRB3, SETBP1, ZNF608, TET2, BCORL1, NFIC, TCF7L2, GDF15, RORA,
IGF1R, NR2F2, SERPINH1, HSD3B7, IRS2, DLEC1, B4GALT1, CDK6, ITPR1, AKAP12, PRKCA, RNASE12, TRPS1, PCDHGA5, ANKRD52, NDRG1, SMIM29, TTYH3, DHX8, RUNX1, RAB40C, SH3PXD2A, PTPRS, HECA, MRTFA,
PRKCSH, CSF1, NFIA, HOOK3, RPTOR, SUFU, TP53INP1, WBP1L, CPA4, ERC1, ARID5B, AURKB, MRC2, LTBP3, LPP, PACS1, MOB3A, GPSM1, GOLIM4, FZD2, LTBP1, MEF2D, CDKN1A, ID1, FNDC3B,
FZD9, RHOB, SLC2A13, EP300, ETS2, ZNF623, IQSEC1, IRS1, CHD6, RALGDS, PHLDA1, DUSP18, SSH2, NYNRIN, ZEB1, KIAA0513, BMPR2, IGFBP5, ITPRIPL2, PALLD, SLFN5, PPARA, ARHGAP18, CXCR4, ARID3A,
PLXNA1, TNS3, TNRC6C, THRB, ZFP36L2, DPYSL3, BAMBI, TLE4, EPHA4, CYTH3, CCDC92, CCND1, MNT, ARHGAP42, JUNB, BCL2, COL5A1, THBS1, MAML3, PIK3CA, CDKN1C, BACE1, EGFR, MTMR3, TOM1L2,
DIP2C, HEG1, QKI, ITPKB, MVB12B, ITGB2, ZBED4, KLF10, KLF12, WIPF1, SLC7A11, TRIM2, VSIG2, OAS3, CRTC3, DUSP4, SLC7A5, TSC22D3, IL6R, CTIF, AHNAK2, ATP8B2, MAFB, AAK1, CCND2,
EHD2, RIPOR1, PGPEP1, ITGB1, PLCD3, SEL1L, AGO2, RBFOX2, MYC, TRIOBP, ARSA, DUSP12, FEM1C, ZNF616, BAIAP2, RAPH1, EDEM3, ATP2B4, ZHX3, SYT11, TXNIP, ZSCAN2, PLXNA3, GLI3, MEF2C,
KLF6, MATN2, PRKCE, SEMA6A, CTSB, CERCAM, KIRREL1, FOXO1, LPAR1, ZC3H4, SASH1, ERN1, PNMA2, ASAP1, BBX, KLHL24, ZNF785, GPR161, TGFB2, COLEC11, NOTCH1, ATP9A, PDLIM5, LMNA, PIK3CD,
SZT2, EVC, NR2C2, TCP11L2, BPTF, PTCH1, VCAN, ACTA2, ZNF432, ZNF503, ZNF699, NCOR2, SNED1, MDM4, CXCL10, CADPS2, SOX5, NFAT5, NRP1, PGF, VASH1, NR2F1, KCNMA1

Transcription factor: ZNF70 (zinc finger protein 70)
